PROPIDIUM
Homo sapiens, Probes & Drugs

Targets (28):
- ACHE (acetylcholinesterase (Yt blood group)): inhibitor; biochemical pActivity 4.49; cellular pActivity 4.49
- BCHE (butyrylcholinesterase): biochemical pActivity 4.9
- BLM (BLM RecQ like helicase): biochemical pActivity 5.3
- CASP1 (caspase 1): biochemical pActivity 5.6
- CASP7 (caspase 7): biochemical pActivity 5.6
- CYP1A2 (cytochrome P450 family 1 subfamily A member 2): biochemical pActivity 4.9
- CYP2C19 (cytochrome P450 family 2 subfamily C member 19): biochemical pActivity 5.8
- CYP2C9 (cytochrome P450 family 2 subfamily C member 9): biochemical pActivity 4.9
- CYP2D6 (cytochrome P450 family 2 subfamily D member 6 (gene/pseudogene)): biochemical pActivity 5.2
- CYP3A4 (cytochrome P450 family 3 subfamily A member 4): biochemical pActivity 4.8
- ERVW-4 (endogenous retrovirus group W member 4): biochemical pActivity 5.52
- FFP: biochemical pActivity 4.42
- GRIN1 (glutamate ionotropic receptor NMDA type subunit 1): biochemical pActivity 5.17
- GRIN2A (glutamate ionotropic receptor NMDA type subunit 2A): biochemical pActivity 5.17
- GRIN2B (glutamate ionotropic receptor NMDA type subunit 2B): biochemical pActivity 5.17
- GRIN2C (glutamate ionotropic receptor NMDA type subunit 2C): biochemical pActivity 5.17
- GRIN2D (glutamate ionotropic receptor NMDA type subunit 2D): biochemical pActivity 5.17
- GRIN3A (glutamate ionotropic receptor NMDA type subunit 3A): biochemical pActivity 5.17
- GRIN3B (glutamate ionotropic receptor NMDA type subunit 3B): biochemical pActivity 5.17
- HPGD (15-hydroxyprostaglandin dehydrogenase): biochemical pActivity 4.8
- KDM4E (lysine demethylase 4E): biochemical pActivity 5.6
- KMT2A (lysine methyltransferase 2A): biochemical pActivity 5.22
- MAPT (microtubule associated protein tau): biochemical pActivity 5.55
- MEN1 (menin 1): biochemical pActivity 5.22
- RECQL (RecQ like helicase): biochemical pActivity 4.7
- RORC (RAR related orphan receptor C): biochemical pActivity 5.55
- TGR: biochemical pActivity 4.4
- THRB (thyroid hormone receptor beta): biochemical pActivity 4.47
